Relations of Homo sapiens FAM20C in curated interaction databases, through Pathway Commons

FAM20C interacts with ACBD3 (BioGRID) [PMID 32149426]; AHNAK (IntAct) [PMID 22582013]; AHSA1 (BioGRID) [PMID 32149426]; AHSG (IntAct) [PMID 26091039]; AKAP8 (BioGRID) [PMID 32149426]; ALB (IntAct/BioGRID) [PMID 22582013, 32149426]; ALDH3A2 (BioGRID) [PMID 32149426]; ALG1 (BioGRID) [PMID 32149426]; ALG2 (BioGRID) [PMID 32149426]; AMBN (IntAct) [PMID 25789606]; AMTN (IntAct) [PMID 25789606]; ANXA7 (BioGRID) [PMID 32149426]; AP3B1 (BioGRID) [PMID 32149426]; AP3M1 (BioGRID) [PMID 32149426]; APBB1 (IntAct) [PMID 24284412]; APC (IntAct) [PMID 22582013]; APMAP (BioGRID) [PMID 32149426]; APOA5 (IntAct) [PMID 22582013]; APOL1 (IntAct) [PMID 22582013]; APP (IntAct) [PMID 22582013]; ARCN1 (BioGRID) [PMID 32149426]; ARFGAP1 (BioGRID) [PMID 32149426]; ARFGAP2 (BioGRID) [PMID 32149426]; ASPH (BioGRID) [PMID 32149426]; ASS1 (BioGRID) [PMID 32149426].
FAM20C interacts with ATL3 (BioGRID) [PMID 32149426]; ATP1A1 (BioGRID) [PMID 32149426]; ATP2A2 (BioGRID) [PMID 32149426]; AUP1 (BioGRID) [PMID 32149426]; B4GALT7 (BioGRID) [PMID 32149426]; BACE2 (BioGRID) [PMID 32149426]; BMP15 (IntAct) [PMID 22582013]; BPNT2 (BioGRID) [PMID 32149426]; BST2 (BioGRID) [PMID 32149426]; C1orf56 (IntAct) [PMID 22582013]; C3 (IntAct) [PMID 22582013]; CALR (BioGRID) [PMID 32149426]; CALU (IntAct/BioGRID) [PMID 26091039, 32149426]; CAND1 (BioGRID) [PMID 32149426]; CANX (BioGRID) [PMID 32149426]; CARTPT (IntAct) [PMID 22582013]; CAT (BioGRID) [PMID 32149426]; CCDC47 (BioGRID) [PMID 32149426]; CDC25C (IntAct) [PMID 22582013]; CDC42EP1 (BioGRID) [PMID 32149426]; CDH2 (IntAct) [PMID 22582013]; CDKAL1 (BioGRID) [PMID 32149426]; CHGB (IntAct) [PMID 22582013]; CHRDL2 (IntAct) [PMID 22582013]; CKAP4 (BioGRID) [PMID 32149426].
FAM20C interacts with CLPB (IntAct) [PMID 22582013, 26091039]; CLU (BioGRID) [PMID 32149426]; COPA (BioGRID) [PMID 32149426]; COPB1 (BioGRID) [PMID 32149426]; COPB2 (BioGRID) [PMID 32149426]; COPG1 (BioGRID) [PMID 32149426]; CRTAP (BioGRID) [PMID 32149426]; CSN2 (IntAct) [PMID 22582013]; CST3 (IntAct) [PMID 22582013]; DDOST (BioGRID) [PMID 32149426]; DDRGK1 (BioGRID) [PMID 32149426]; DDX41 (BioGRID) [PMID 32149426]; DHCR7 (BioGRID) [PMID 32149426]; DLG1 (BioGRID) [PMID 32149426]; DNAJB11 (BioGRID) [PMID 32149426]; DNAJB14 (BioGRID) [PMID 32149426]; DNAJC10 (BioGRID) [PMID 32149426]; ECM2 (IntAct) [PMID 22582013]; EDEM2 (BioGRID) [PMID 32149426]; EEF1G (BioGRID) [PMID 32149426]; EGFR (BioGRID) [PMID 32149426]; EHD4 (BioGRID) [PMID 32149426]; EMD (BioGRID) [PMID 32149426]; ENAM (IntAct) [PMID 25789606]; EOGT (BioGRID) [PMID 32149426].
FAM20C interacts with EPHX1 (BioGRID) [PMID 32149426]; EPM2AIP1 (BioGRID) [PMID 32149426]; ERGIC2 (BioGRID) [PMID 32149426]; ERGIC3 (BioGRID) [PMID 32149426]; ERLEC1 (BioGRID) [PMID 32149426]; ERLIN2 (BioGRID) [PMID 32149426]; ERO1A (BioGRID) [PMID 32149426]; ERP44 (BioGRID) [PMID 32149426]; ESYT1 (BioGRID) [PMID 32149426]; F5 (IntAct) [PMID 22582013]; FADS1 (BioGRID) [PMID 32149426]; FAM118B (IntAct/BioGRID) [PMID 21900206]; FAM20A (IntAct) [PMID 25789606]; FBLN1 (IntAct) [PMID 22582013]; FDFT1 (BioGRID) [PMID 32149426]; FGA (IntAct) [PMID 22582013, 26091039]; FKBP4 (BioGRID) [PMID 32149426]; FKBP9 (BioGRID) [PMID 32149426]; FN1 (IntAct) [PMID 26091039]; FOS (IntAct) [PMID 22582013]; GALNT2 (BioGRID) [PMID 32149426]; GANAB (BioGRID) [PMID 32149426]; GDI2 (BioGRID) [PMID 32149426]; GLA (BioGRID) [PMID 32149426]; GLT8D1 (BioGRID) [PMID 32149426].
FAM20C interacts with GLT8D2 (BioGRID) [PMID 32149426]; GOLM1 (IntAct) [PMID 22582013]; GPAA1 (BioGRID) [PMID 32149426]; GTF2A1 (IntAct) [PMID 22582013]; HADHB (BioGRID) [PMID 32149426]; HLA-A (BioGRID) [PMID 32149426]; HLA-C (BioGRID) [PMID 32149426]; HM13 (BioGRID) [PMID 32149426]; HNRNPR (BioGRID) [PMID 32149426]; HSP90B1 (BioGRID) [PMID 32149426]; HSPA13 (BioGRID) [PMID 32149426]; HSPA5 (BioGRID) [PMID 32149426]; HSPD1 (BioGRID) [PMID 32149426]; IGFBP1 (IntAct) [PMID 26091039]; IGFBP3 (IntAct) [PMID 26091039]; IGFBP5 (IntAct) [PMID 26091039]; IKBIP (BioGRID) [PMID 32149426]; IL6 (IntAct) [PMID 26091039]; INPP5K (BioGRID) [PMID 32149426]; IPO5 (BioGRID) [PMID 32149426]; IRF3 (IntAct) [PMID 22582013]; IST1 (BioGRID) [PMID 32149426]; ITIH2 (IntAct) [PMID 22582013]; KEAP1 (BioGRID) [PMID 32149426]; KNG1 (IntAct) [PMID 22582013].
FAM20C interacts with LBR (BioGRID) [PMID 32149426]; LRPAP1 (BioGRID) [PMID 32149426]; LTBP1 (IntAct) [PMID 22582013]; MAP2K1 (BioGRID) [PMID 32149426]; MAP2K2 (BioGRID) [PMID 32149426]; MBOAT7 (BioGRID) [PMID 32149426]; MTDH (BioGRID) [PMID 32149426]; MXRA7 (IntAct) [PMID 22582013]; NCEH1 (BioGRID) [PMID 32149426]; NCL (IntAct/BioGRID) [PMID 30021884]; NCLN (BioGRID) [PMID 32149426]; NHERF1 (IntAct) [PMID 22582013]; NUCB1 (IntAct/BioGRID) [PMID 26091039, 32149426]; P3H1 (BioGRID) [PMID 32149426]; P4HA1 (BioGRID) [PMID 32149426]; P4HA2 (BioGRID) [PMID 32149426]; P4HB (BioGRID) [PMID 32149426]; PCSK9 (IntAct/BioGRID) [PMID 26091039, 32149426]; PCYT1A (BioGRID) [PMID 32149426]; PDIA3 (BioGRID) [PMID 32149426]; PDIA5 (BioGRID) [PMID 32149426]; PDIA6 (BioGRID) [PMID 32149426]; PENK (IntAct) [PMID 22582013]; PFDN1 (IntAct/BioGRID) [PMID 21900206]; PICALM (BioGRID) [PMID 32149426].
FAM20C interacts with PIGK (BioGRID) [PMID 32149426]; PIGS (BioGRID) [PMID 32149426]; PIGT (BioGRID) [PMID 32149426]; PKMYT1 (IntAct) [PMID 22582013]; PLD3 (BioGRID) [PMID 32149426]; PLIN3 (BioGRID) [PMID 32149426]; PLOD2 (BioGRID) [PMID 32149426]; POFUT1 (BioGRID) [PMID 32149426]; POR (BioGRID) [PMID 32149426]; PPP1R3A (IntAct) [PMID 22582013]; PREB (BioGRID) [PMID 32149426]; PRH1 (IntAct) [PMID 26091039]; PRH2 (IntAct) [PMID 26091039]; PRKAR1A (IntAct) [PMID 22582013]; PROP1 (IntAct) [PMID 23732115]; PTPN1 (BioGRID) [PMID 32149426]; PTPN2 (BioGRID) [PMID 32149426]; PTPRN2 (IntAct) [PMID 22582013]; QPCTL (BioGRID) [PMID 32149426]; RAP1GDS1 (BioGRID) [PMID 32149426]; RCN1 (BioGRID) [PMID 32149426]; RCN2 (BioGRID) [PMID 32149426]; RELA (IntAct) [PMID 22582013]; RETSAT (BioGRID) [PMID 32149426]; RIGI (BioGRID) [PMID 32513696].
FAM20C interacts with RNF123 (BioGRID) [PMID 29676528]; RPN1 (BioGRID) [PMID 32149426]; RPN2 (BioGRID) [PMID 32149426]; RRS1 (BioGRID) [PMID 32149426]; RUVBL1 (BioGRID) [PMID 32149426]; S100A7 (BioGRID) [PMID 32149426]; SACM1L (BioGRID) [PMID 32149426]; SCG3 (IntAct) [PMID 22582013]; SDF4 (BioGRID) [PMID 32149426]; SEC61A1 (BioGRID) [PMID 32149426]; SEC62 (BioGRID) [PMID 32149426]; SERPINA10 (IntAct) [PMID 22582013]; SERPINC1 (IntAct) [PMID 22582013]; SERPINH1 (BioGRID) [PMID 32149426]; SET (BioGRID) [PMID 32149426]; SGPL1 (BioGRID) [PMID 32149426]; SIL1 (BioGRID) [PMID 32149426]; SLC1A5 (BioGRID) [PMID 32149426]; SLC27A4 (BioGRID) [PMID 32149426]; SLC2A2 (IntAct) [PMID 22582013]; SLC33A1 (BioGRID) [PMID 32149426]; SLC39A14 (BioGRID) [PMID 32149426]; SMN1 (IntAct/BioGRID) [PMID 21900206]; SMN2 (IntAct/BioGRID) [PMID 21900206]; SMPD4 (BioGRID) [PMID 32149426].
FAM20C interacts with SPARCL1 (IntAct) [PMID 22582013]; SPP1 (IntAct) [PMID 22582013, 26091039]; SPP2 (IntAct) [PMID 22582013]; SPTLC2 (BioGRID) [PMID 32149426]; SQSTM1 (BioGRID) [PMID 32149426]; ST3GAL4 (BioGRID) [PMID 32149426]; STAU2 (BioGRID) [PMID 32149426]; STC2 (IntAct) [PMID 26091039]; STIP1 (BioGRID) [PMID 32149426]; STK26 (BioGRID) [PMID 32149426]; STT3A (BioGRID) [PMID 32149426]; STX18 (BioGRID) [PMID 32149426]; SUV39H2 (IntAct/BioGRID) [PMID 21900206]; SYNCRIP (BioGRID) [PMID 32149426]; TAF1D (IntAct/BioGRID) [PMID 21900206]; TANK (IntAct/BioGRID) [PMID 30561431]; TAPBP (BioGRID) [PMID 32149426]; TBL2 (BioGRID) [PMID 32149426]; TCP1 (BioGRID) [PMID 32149426]; TK1 (IntAct/BioGRID) [PMID 21900206]; TMEM106A (BioGRID) [PMID 33961781]; TMEM165 (BioGRID) [PMID 32149426]; TMEM43 (BioGRID) [PMID 32149426]; TMPO (BioGRID) [PMID 32149426]; TOP3B (BioGRID) [PMID 35748872].
FAM20C interacts with TOR1AIP2 (BioGRID) [PMID 32149426]; TOR3A (BioGRID) [PMID 32149426]; TRIM25 (BioGRID) [PMID 29117863]; TRIM68 (BioGRID) [PMID 32149426]; TSC22D1 (IntAct/BioGRID) [PMID 21900206]; TXNDC5 (BioGRID) [PMID 32149426]; UBQLN1 (BioGRID) [PMID 32149426]; UBXN4 (BioGRID) [PMID 32149426]; UGGT1 (BioGRID) [PMID 32149426]; VCAN (IntAct) [PMID 22582013]; VCP (BioGRID) [PMID 32149426]; VMP1 (BioGRID) [PMID 32149426]; VPS45 (BioGRID) [PMID 32149426]; VTN (IntAct) [PMID 22582013]; WDR77 (BioGRID) [PMID 32149426]; XXYLT1 (BioGRID) [PMID 32149426]; YES1 (BioGRID) [PMID 32149426]; YIPF5 (BioGRID) [PMID 32149426]; ZC3HAV1 (BioGRID) [PMID 32149426]; ZMPSTE24 (BioGRID) [PMID 32149426]; ZNF622 (BioGRID) [PMID 32149426].